Ritscher-Schinzel syndrome 1
Homo sapiens, Rat Genome Database disease ontology annotations

A Ritscher-Schinzel syndrome that has material basis in homozygous mutation in the KIAA0196 gene on chromosome 8q24.

Identifier: DOID:0060571
Synonyms: RTSC1
Parent terms: is a autosomal recessive disease; is a Ritscher-Schinzel syndrome
Evidence codes: IAGP association of genotype and phenotype

Genes annotated directly (1):
- WASHC5 (WASH complex subunit 5): IAGP from ClinVar; IAGP from OMIM; IAGP from ClinVar PMID:24065355; 1 more
